ZFP42 (ZFP42 zinc finger protein) (part 1 of 2)
Homo sapiens, TFLink, small- and large-scale evidence

Targets (6238):
AACS, AADAT, AAGAB, AAMP, AARS1, AARSD1, AASDH, ABCA2, ABCB10, ABCB6, ABCC5, ABCE1, ABCF1, ABCF2, ABCG1, ABHD12, ABHD12B, ABHD13, ABHD14A, ABHD14A-ACY1, ABHD14B, ABHD17A, ABHD17B, ABHD5, ABHD6,
ABI1, ABI2, ABITRAM, ABL1, ABLIM2, ABRAXAS1, ABT1, ABTB2, ACAD10, ACAD11, ACAD8, ACAD9, ACADM, ACADSB, ACADVL, ACAN, ACAP2, ACAP3, ACBD3, ACBD6, ACD, ACE, ACER3, ACIN1, ACKR2,
ACLY, ACO2, ACOT11, ACOT7, ACOX1, ACOX3, ACOXL, ACP2, ACSF3, ACSL3, ACSL4, ACSL6, ACSS3, ACTB, ACTG1, ACTL6A, ACTMAP, ACTN1, ACTN3, ACTR10, ACTR2, ACTR3, ACTR3B, ACTR3C, ACVR1,
ACVR2A, ACYP2, ADA, ADA2, ADAM10, ADAM11, ADAM17, ADAM22, ADAM23, ADAMTS10, ADAMTS12, ADAMTS14, ADAMTS17, ADAMTS18, ADAMTS3, ADAMTSL1, ADAMTSL5, ADAP2, ADAR, ADARB1, ADAT1, ADAT2, ADCK2, ADCY3, ADCYAP1R1,
ADD1, ADD3, ADGRA2, ADGRE3, ADGRF3, ADGRG2, ADGRL1, ADGRV1, ADH5, ADIPOR1, ADIPOR2, ADK, ADNP, ADO, ADORA2A, ADPGK, ADPRS, ADRA1A, ADRA2A, AEBP2, AFF1, AFF4, AFG2A, AFG2B, AFG3L2,
AFMID, AFTPH, AGAP1, AGAP2, AGO2, AGPAT1, AGPS, AGRN, AGTPBP1, AHCTF1, AHCYL2, AHI1, AHR, AIDA, AIMP1, AIRIM, AK6, AKAP13, AKAP17A, AKAP3, AKAP7, AKAP8, AKIRIN1, AKR1B1, AKR7A2,
AKT1S1, AKT2, ALAD, ALAS1, ALDH16A1, ALDH1A2, ALDH1B1, ALDH1L1, ALDH1L2, ALDH3A2, ALDH6A1, ALDH7A1, ALG1, ALG10B, ALG11, ALG12, ALG2, ALG3, ALG5, ALG6, ALG8, ALKAL2, ALKBH1, ALKBH3, ALS2,
ALYREF, AMDHD1, AMER3, AMIGO1, AMIGO2, AMN1, AMOTL1, AMOTL2, AMPD3, AMT, ANAPC1, ANAPC10, ANAPC11, ANAPC13, ANAPC2, ANAPC4, ANAPC5, ANGEL1, ANGEL2, ANGPTL2, ANK1, ANKHD1, ANKHD1-EIF4EBP3, ANKIB1, ANKLE2,
ANKMY2, ANKRA2, ANKRD11, ANKRD12, ANKRD13A, ANKRD13C, ANKRD13C-DT, ANKRD13D, ANKRD17, ANKRD18A, ANKRD24, ANKRD28, ANKRD37, ANKRD40, ANKRD53, ANKRD54, ANKS1A, ANKS1B, ANKS3, ANKS6, ANKZF1, ANLN, ANO1, ANO10, ANO4,
ANO8, ANP32A, ANP32E, ANXA11, ANXA2, AOPEP, AP1B1, AP1G1, AP1M1, AP1S1, AP2A1, AP2B1, AP3B1, AP3B2, AP3M2, AP3S1, AP4S1, AP5S1, APBB2, APBB3, APC, APC2, APCDD1, APH1A, API5,
APLP1, APLP2, APMAP, APOLD1, APOO, APPL1, APPL2, APRT, APTX, AQP11, AQR, ARAP2, ARB2A, AREL1, ARF1, ARF3, ARF4, ARF5, ARF6, ARFGAP1, ARFGAP2, ARFGAP3, ARFGEF2, ARFGEF3, ARFIP1,
ARFIP2, ARFRP1, ARHGAP17, ARHGAP20, ARHGAP22, ARHGAP28, ARHGAP32, ARHGAP4, ARHGAP42, ARHGAP44, ARHGAP45, ARHGEF1, ARHGEF10, ARHGEF11, ARHGEF12, ARHGEF17, ARHGEF18, ARHGEF2, ARHGEF37, ARHGEF39, ARHGEF4, ARHGEF7, ARID1A, ARID1B, ARID2,
ARID3A, ARID3B, ARID4A, ARID4B, ARID5A, ARK2N, ARL1, ARL13B, ARL2BP, ARL3, ARL4D, ARL5A, ARL5B, ARL6, ARL6IP4, ARL8A, ARL8B, ARMC5, ARMC9, ARMCX2, ARMH3, ARNT, ARNT2, ARPC1A, ARPC2,
ARPC3, ARPC5L, ARPP19, ARPP21, ARRDC1, ARRDC2, ARRDC3, ARRDC4, ARSG, ARSK, ASB1, ASB7, ASCC3, ASH1L, ASH2L, ASL, ASNS, ASPNAT, ASS1, ASTN2, ASXL1, ATAD2, ATAD3A, ATAD3B, ATAD5,
ATE1, ATF1, ATF3, ATF4, ATF6, ATF7, ATF7-NPFF, ATF7IP, ATG10, ATG101, ATG12, ATG13, ATG14, ATG16L1, ATG16L2, ATG3, ATG4A, ATG4B, ATG5, ATG7, ATG9A, ATL2, ATL3, ATN1, ATOH1,
ATOSA, ATOSB, ATP10D, ATP11A, ATP13A1, ATP13A2, ATP13A3, ATP1B1, ATP1B2, ATP1B3, ATP2A2, ATP2A3, ATP2B1, ATP2B2, ATP2B4, ATP2C1, ATP5F1B, ATP5F1D, ATP5MC1, ATP5MF, ATP5MF-PTCD1, ATP5PB, ATP5PD, ATP5PF, ATP5PO,
ATP6AP1L, ATP6V0A1, ATP6V0B, ATP6V0C, ATP6V0E2, ATP6V1B2, ATP6V1C2, ATP6V1D, ATP6V1E1, ATP6V1E2, ATP6V1G2, ATP6V1G2-DDX39B, ATP6V1H, ATP7B, ATP8A1, ATP8A2, ATP8B2, ATP8B3, ATP9B, ATPAF1, ATPAF2, ATPSCKMT, ATR, ATRAID, ATRIP,
ATRNL1, ATXN10, ATXN1L, ATXN2, ATXN2L, ATXN3, ATXN7, ATXN7L2, ATXN7L3, AUH, AUNIP, AUP1, AURKA, AURKAIP1, AUTS2, AVPI1, AXIN2, AXL, AZI2, AZIN1, B3GALNT2, B3GALT4, B4GALT1, B4GALT6, B4GALT7,
B9D2, BABAM1, BABAM2, BACH1, BAD, BAG1, BAG2, BAG3, BAG5, BAG6, BAHD1, BAMBI, BANF1, BAP1, BARD1, BARHL1, BASP1, BAX, BAZ1A, BAZ2A, BAZ2B, BBC3, BBLN, BBOF1, BBS1,
BBS4, BBS5, BBS7, BBX, BCAP29, BCAR1, BCAR3, BCAS2, BCCIP, BCKDK, BCL10, BCL2L1, BCL2L13, BCL2L2, BCL6, BCL7B, BCL9, BCL9L, BCR, BDNF, BDP1, BEGAIN, BEND5, BEND6, BET1,
BET1L, BFAR, BFSP1, BICC1, BICDL1, BICRAL, BIN1, BIRC2, BIRC6, BKGD, BLMH, BLOC1S1, BLOC1S2, BLOC1S3, BLOC1S5, BLOC1S5-TXNDC5, BLOC1S6, BLTP1, BLTP2, BLTP3A, BMAL1, BMAL2, BMI1, BMP2K, BMP4,
BMP6, BMP8A, BMP8B, BMPER, BMPR1A, BNIP1, BNIP2, BNIP3L, BOD1, BOD1L1, BOLA3, BORA, BORCS7, BORCS7-ASMT, BORCS8, BPNT1, BPNT2, BPTF, BRAF, BRAP, BRAT1, BRCA1, BRCC3, BRD10, BRD2,
BRD7, BRD9, BRF1, BRF2, BRI3BP, BRINP1, BRIX1, BRME1, BRMS1, BROX, BRPF1, BRPF3, BRSK1, BRWD1, BSCL2, BSPRY, BTAF1, BTBD1, BTBD3, BTBD7, BTD, BTF3L4, BTNL9, BTRC, BUB1,
BUD23, BUD31, BYSL, BZW1, BZW2, C10orf143, C10orf67, C11orf24, C11orf65, C11orf68, C11orf71, C12orf43, C12orf76, C14orf93, C15orf61, C16orf46, C16orf95, C17orf58, C17orf67, C17orf75, C18orf21, C18orf32, C19orf73, C1D, C1GALT1,
C1GALT1C1, C1orf159, C1orf174, C1orf198, C1orf35, C1orf50, C1orf53, C1orf74, C1QBP, C1QTNF12, C2, C21orf58, C21orf91, C22orf39, C2CD2, C2CD2L, C2CD3, C2CD4C, C2CD5, C2orf15, C2orf42, C2orf68, C2orf69, C2orf72, C2orf76,
C2orf92, C3orf38, C3orf52, C3orf80, C4orf36, C4orf46, C5orf15, C6orf118, C6orf52, C6orf62, C6orf89, C7orf25, C8G, C8orf33, C8orf76, C9orf43, C9orf72, C9orf78, C9orf85, CA11, CA2, CA4, CA9, CAAP1, CAB39,
CABIN1, CABLES1, CACHD1, CACNA1A, CACNA1C, CACNA1G, CACNA1H, CACNA2D1, CACNA2D3, CACNB1, CACNB2, CACNB3, CACNG2, CACNG6, CACTIN, CACUL1, CACYBP, CALD1, CALHM5, CALM1, CALM2, CALM3, CALR, CALU, CAMK1D,
CAMK2D, CAMK2N1, CAMK4, CAMKK1, CAMKK2, CAMLG, CAMSAP1, CAMSAP2, CAMTA1, CAND1, CANT1, CANX, CAP1, CAPN1, CAPN10, CAPN14, CAPN7, CAPRIN2, CAPS2, CAPZA1, CAPZA2, CAPZB, CARD19, CARD8, CARHSP1,
CARM1, CARNMT1, CARS2, CASD1, CASKIN2, CASP2, CASP3, CASP7, CASP9, CASQ1, CASTOR3P, CASZ1, CATSPERD, CATSPERG, CATSPERZ, CBARP, CBL, CBLL1, CBLN3, CBR4, CBX1, CBX3, CBX4, CBX5, CBX8,
CC2D1A, CC2D2B, CCAR1, CCAR2, CCDC102A, CCDC102B, CCDC107, CCDC117, CCDC12, CCDC124, CCDC127, CCDC13, CCDC137, CCDC14, CCDC140, CCDC148, CCDC15, CCDC150, CCDC157, CCDC167, CCDC169, CCDC171, CCDC174, CCDC18, CCDC180,
CCDC181, CCDC186, CCDC191, CCDC30, CCDC34, CCDC38, CCDC40, CCDC47, CCDC50, CCDC57, CCDC59, CCDC62, CCDC66, CCDC69, CCDC7, CCDC77, CCDC85A, CCDC85C, CCDC86, CCDC88A, CCDC88C, CCDC90B, CCDC91, CCDC92, CCKBR,
CCM2, CCN1, CCNA2, CCNB2, CCNC, CCND3, CCNDBP1, CCNE1, CCNF, CCNG2, CCNH, CCNI, CCNJL, CCNK, CCNL1, CCNT1, CCNT2, CCP110, CCPG1, CCT4, CCT5, CCT6A, CCT6B, CCT7, CCT8,
CD164, CD2AP, CD2BP2, CD302, CD320, CD58, CD59, CD63, CD82, CD99, CDADC1, CDC123, CDC14A, CDC14B, CDC23, CDC25A, CDC25C, CDC26, CDC27, CDC42BPA, CDC42BPG, CDC42SE1, CDC45, CDC50A, CDC6,
CDC73, CDCA2, CDCA5, CDCA7L, CDCA8, CDH11, CDH24, CDH6, CDH7, CDIP1, CDK1, CDK11A, CDK11B, CDK13, CDK14, CDK2, CDK2AP1, CDK2AP2, CDK5, CDK5RAP1, CDK5RAP2, CDK6, CDK7, CDKAL1, CDKL2,
CDKL3, CDKN1B, CDKN2A, CDKN2AIP, CDKN2C, CDNF, CDO1, CDON, CDS1, CDT1, CDV3, CDYL, CDYL2, CEBPA, CEBPB, CECR2, CELF1, CELF5, CELSR1, CELSR3, CENPBD1P, CENPF, CENPI, CENPK, CENPL,
CENPN, CENPO, CENPP, CENPQ, CENPT, CENPW, CEP120, CEP135, CEP15, CEP162, CEP19, CEP290, CEP350, CEP41, CEP55, CEP57, CEP57L1, CEP63, CEP76, CEP89, CEP95, CEPT1, CERS4, CERS5, CERT1,
CES2, CETN2, CETN3, CFAP119, CFAP184, CFAP221, CFAP263, CFAP276, CFAP410, CFAP61, CFAP68, CFAP69, CFAP77, CFAP97, CFAP99, CFDP1, CFL1, CFL2, CGGBP1, CGNL1, CGREF1, CGRRF1, CHAC1, CHAMP1, CHCHD3,
CHCHD6, CHCHD7, CHCT1, CHD1, CHD2, CHD3, CHD4, CHD5, CHD6, CHD8, CHD9, CHDH, CHFR, CHGB, CHID1, CHKA, CHKB, CHLSN, CHML, CHMP1A, CHMP1B, CHMP2B, CHMP4A, CHMP4B, CHMP5,
CHMP6, CHMP7, CHP1, CHPF, CHRAC1, CHRNB4, CHST10, CHST11, CHST12, CHST13, CHST9, CHSY1, CHSY3, CHTOP, CIAO1, CIAO2B, CIAO3, CIAPIN1, CIB1, CIB2, CIBAR2, CIC, CINP, CIP2A, CIPC,
CIRBP, CIRSR, CISD2, CISD3, CITED2, CIZ1, CKB, CKLF, CKLF-CMTM1, CKS2, CLASP1, CLASP2, CLBA1, CLCC1, CLCN3, CLCN7, CLDN5, CLDN6, CLDND1, CLINT1, CLIP3, CLK1, CLK4, CLN5, CLN6,
CLOCK, CLP1, CLPB, CLPP, CLPTM1, CLPTM1L, CLSTN3, CLTA, CLTB, CLTC, CLTCL1, CLYBL, CMAS, CMC2, CMC4, CMIP, CMSS1, CMTM4, CMTM7, CMTR1, CMYA5, CNEP1R1, CNGA4, CNN1, CNN3,
CNOT1, CNOT6, CNOT6L, CNOT7, CNOT8, CNP, CNPPD1, CNPY3, CNR1, CNRIP1, CNTLN, CNTRL, COA8, COBL, COBLL1, COCH, COG2, COG4, COG5, COL11A1, COL25A1, COL26A1, COL2A1, COL4A1, COL4A2,
COL4A3, COL4A4, COL5A1, COLGALT1, COMMD1, COMMD10, COMMD2, COMMD4, COMMD7, COMMD9, COPA, COPE, COPG1, COPG2, COPRS, COPS3, COPS4, COPS7A, COPS7B, COPS8, COQ10B, COQ2, COQ6, COQ7, COQ8A,
COQ8B, COQ9, CORO1C, CORO7, COX10, COX14, COX15, COX18, COX19, COX20, COX4I1, COX5A, COX6A1, COX7A2L, COX7C, COX8A, CPAP, CPEB1, CPEB2, CPEB3, CPEB4, CPLANE2, CPM, CPNE1, CPNE5,
CPNE8, CPOX, CPSF1, CPSF2, CPSF3, CPSF6, CPSF7, CRACDL, CRADD, CRAMP1, CRBN, CREB3, CREB3L4, CREBBP, CREBL2, CREBRF, CREBZF, CRELD2, CRIM1, CRIP2, CRIPAK, CRIPT, CRISPLD1, CRISPLD2, CRK,
CRKL, CRLF1, CRLF3, CRLS1, CRMP1, CRNKL1, CRTAC1, CRYBG1, CRYBG3, CRYZ, CS, CSNK1A1, CSNK1D, CSNK1E, CSNK1G1, CSNK1G2, CSNK2B, CSPG5, CSRNP1, CSTF1, CSTF3, CTBP1, CTBP2, CTCF, CTDNEP1,
CTDP1, CTDSP2, CTDSPL2, CTF1, CTH, CTIF, CTNNB1, CTNNBIP1, CTNND2, CTR9, CTSA, CTSD, CTSO, CTSV, CTSZ, CTTN, CTTNBP2, CTU2, CUEDC2, CUL1, CUL2, CUL3, CUL4A, CUL4B, CUL7,
CUTC, CWC25, CWC27, CWF19L1, CXCL16, CXorf58, CXXC1, CXXC4, CXXC5, CYB561D2, CYB5D2, CYB5R3, CYB5R4, CYB5R5, CYBA, CYCS, CYFIP1, CYLD, CYP26A1, CYP27B1, CYP27C1, CYP2U1, CYP46A1, CYP51A1, CYREN,
CYSTM1, CYTH2, CYYR1, CZIB, DAAM2, DAB2IP, DACT1, DACT3, DAGLA, DAGLB, DALRD3, DAP, DAP3, DAPK3, DARS2, DAXX, DBF4B, DBI, DBNDD1, DBNDD2, DBT, DCAF1, DCAF11, DCAF13, DCAF17,
DCAF5, DCAF6, DCAKD, DCBLD1, DCBLD2, DCHS1, DCK, DCP1A, DCP2, DCPH1, DCTD, DCTN2, DCTN4, DCUN1D1, DDA1, DDAH1, DDHD1, DDHD2, DDI2, DDIAS, DDIT3, DDOST, DDX10, DDX17, DDX18,
DDX19A, DDX19B, DDX23, DDX31, DDX39A, DDX3X, DDX41, DDX42, DDX46, DDX49, DDX5, DDX51, DDX54, DDX55, DDX59, DDX6, DECR2, DEDD, DEGS1, DEK, DENND1A, DENND1B, DENND2A, DENND2B, DENND4A,
DEPDC1, DEPDC1B, DEPDC4, DERL2, DERL3, DESI2, DET1, DGAT2, DGCR2, DGCR8, DGKE, DGLUCY, DGUOK, DHCR24, DHDDS, DHFR2, DHPS, DHRS1, DHRS12, DHRS13, DHRSX, DHX29, DHX30, DHX33, DHX35,
DHX36, DHX38, DHX40, DHX57, DHX8, DHX9, DIABLO, DIAPH1, DIAPH3, DICER1, DIDO1, DIP2C, DIPK1B, DIPK2A, DIRAS2, DIS3, DISP2, DISP3, DIXDC1, DKC1, DKK1, DKKL1, DLD, DLEU1, DLG1,
DLG4, DLGAP1, DLGAP2, DLGAP4, DLK2, DLST, DLX2, DLX4, DMAC2, DMAP1, DMC1, DMKN, DMRT1, DMRTA1, DMTF1, DMTN, DMWD, DMXL2, DNA2, DNAAF10, DNAAF19, DNAAF3, DNAAF5, DNAAF8, DNAAF9,
DNAH2, DNAH6, DNAI3, DNAJA1, DNAJA2, DNAJA3, DNAJB11, DNAJB12, DNAJB14, DNAJB2, DNAJB4, DNAJB9, DNAJC1, DNAJC10, DNAJC11, DNAJC14, DNAJC16, DNAJC19, DNAJC21, DNAJC24, DNAJC25, DNAJC25-GNG10, DNAJC27, DNAJC28, DNAJC30,
DNAJC7, DNAJC8, DNM1, DNM1L, DNM2, DNMT1, DNMT3A, DNMT3B, DNPEP, DNTTIP1, DNTTIP2, DOCK1, DOCK10, DOCK4, DOCK7, DOHH, DOK1, DOK4, DOLPP1, DOP1B, DOT1L, DPF1, DPF3, DPH3, DPH5,
DPH7, DPM3, DPP10, DPP4, DPP9, DPY19L2, DPY19L3, DPY19L4, DPYSL3, DR1, DRAM2, DRAP1, DRC3, DRC4, DRC9, DRD4, DRG2, DSCAML1, DSE, DSG2, DSP, DST, DSTN, DSTYK, DTD2,
DTL, DTNA, DTNB, DTNBP1, DTWD1, DTWD2, DTX3, DTYMK, DUS2, DUS4L, DUSP1, DUSP10, DUSP12, DUSP14, DUSP16, DUSP3, DUSP6, DUSP7, DUT, DVL2, DVL3, DXO, DYNC1H1, DYNC1I1, DYNC1I2,
DYNC1LI1, DYNC2I2, DYNC2LI1, DYNLRB2, DYNLT2, DYNLT2B, DYNLT5, DYRK1A, DYRK1B, DZANK1, DZIP3, E2F2, E2F7, E2F8, E4F1, EAPP, EBAG9, EBF1, EBF4, ECD, ECE1, ECE2, ECEL1, ECH1, ECI1,
ECT2, ECT2L, EDC3, EDC4, EDF1, EDIL3, EDNRB, EEA1, EED, EEF1A1, EEF1AKMT3, EEF1AKMT4, EEF1AKMT4-ECE2, EEF1B2, EEF1D, EEF1E1, EEF1E1-BLOC1S5, EEF2K, EEF2KMT, EEFSEC, EEIG1, EEPD1, EFCAB10, EFCAB14, EFCAB7,
EFCC1, EFHB, EFHC1, EFHD2, EFNA3, EFNB2, EFNB3, EFR3B, EFTUD2, EGFR, EGLN2, EGLN3, EGR1, EHD3, EHD4, EHHADH, EHMT2, EID2B, EIF1, EIF1AD, EIF1AX, EIF1AY, EIF2A, EIF2AK3, EIF2AK4,
EIF2B1, EIF2B3, EIF2B4, EIF2B5, EIF2D, EIF2S1, EIF2S2, EIF2S3, EIF3B, EIF3F, EIF3H, EIF3J, EIF3K, EIF3L, EIF4A1, EIF4A2, EIF4B, EIF4E3, EIF4EBP2, EIF4ENIF1, EIF4G2, EIF4H, EIF5A, EIF5B, EIPR1,
ELAC1, ELAPOR1, ELAPOR2, ELAVL1, ELAVL2, ELF1, ELF2, ELK1, ELK4, ELL, ELL2, ELMOD1, ELMOD2, ELOA, ELOB, ELOC, ELOVL3, ELOVL4, ELOVL7, ELP1, ELP2, ELP4, ELP5, ELP6, EMC2,
EMC3, EMC4, EMC6, EMC7, EMC8, EMC9, EMG1, EMID1, EML1, EML3, EML5, EMP3, EMSY, EMX1, EMX2, ENAH, ENC1, ENDOU, ENDOV, ENPP3, ENPP4, ENPP5, ENSA, ENTPD4, ENTPD5,
ENTPD6, ENTR1, ENTREP2, ENY2, EP300, EP400, EPB41, EPB41L1, EPB41L2, EPB41L3, EPB41L5, EPC1, EPC2, EPCAM, EPG5, EPHA2, EPHA3, EPHA5, EPHB1, EPHB2, EPHB6, EPM2AIP1, EPN1, EPOR, EPRS1,
EPS8L2, ERAL1, ERBB3, ERBB4, ERBIN, ERC2, ERCC1, ERCC5, ERCC6, ERCC6L2, EREG, ERF, ERG28, ERGIC2, ERI1, ERLIN2, ERMARD, ERP29, ESAM, ESCO1, ESCO2, ESRP1, ESRRA, ESS2, ESYT2,
ETF1, ETFBKMT, ETFDH, ETNK2, ETS1, ETV1, ETV4, ETV5, ETV6, EVA1C, EVI5L, EWSR1, EXD1, EXD2, EXD3, EXO1, EXOC6B, EXOC7, EXOG, EXOSC1, EXOSC10, EXOSC7, EXOSC8, EXOSC9, EXTL3,
EYA1, EZH2, EZR, F7, F8, FAABTP, FAAP20, FAAP24, FADS1, FADS3, FAF1, FAF2, FAHD1, FAHD2A, FAIM, FAM110A, FAM114A2, FAM117A, FAM117B, FAM131B, FAM135A, FAM149A, FAM149B1, FAM156A, FAM161A,
FAM161B, FAM162A, FAM168A, FAM168B, FAM169A, FAM171B, FAM174A, FAM174C, FAM177A1, FAM181B, FAM187A, FAM193A, FAM204A, FAM20A, FAM20B, FAM219B, FAM222A, FAM222B, FAM227B, FAM229B, FAM241B, FAM32A, FAM3C, FAM53B, FAM53C,
FAM76B, FAM78B, FAM89B, FAM8A1, FANCA, FANCB, FANCC, FANCD2, FANCG, FAR1, FARS2, FASN, FASTKD1, FASTKD2, FASTKD3, FASTKD4, FAT1, FAU, FBLN1, FBN3, FBRS, FBXL14, FBXL16, FBXL17, FBXL18,
FBXL19, FBXL9P, FBXO15, FBXO17, FBXO28, FBXO31, FBXO32, FBXO33, FBXO34, FBXO36, FBXO38, FBXO42, FBXO45, FBXO46, FBXO5, FBXO6, FBXO9, FBXW2, FBXW5, FBXW7, FBXW8, FBXW9, FCF1, FCHO1, FCHO2,
FCHSD2, FCSK, FDFT1, FDPS, FDX1, FDX2, FDXACB1, FDXR, FECH, FEM1A, FERMT2, FERRY3, FGD4, FGD6, FGF12, FGF14, FGF8, FGF9, FGFR2, FGFRL1, FH, FHIP1B, FHIT, FHL3, FIBCD1,
FIBP, FIGLA, FIGN, FILIP1L, FIRRM, FITM2, FIZ1, FKBP14, FKBP1B, FKBP2, FKBP4, FKBP5, FKBP8, FLCN, FLNC, FLOT1, FLT1, FMC1, FMN2, FMNL1, FMNL2, FMNL3, FN3K, FNBP1L, FNBP4,
FNDC3B, FNIP1, FNIP2, FNTA, FOCAD, FOS, FOSB, FOSL1, FOSL2, FOXA1, FOXA2, FOXA3, FOXC2, FOXD1, FOXI3, FOXJ2, FOXJ3, FOXK2, FOXL2NB, FOXL3, FOXM1, FOXN2, FOXN3, FOXN4, FOXO1,
FOXO3, FOXO6, FOXP1, FOXP2, FOXP4, FOXRED1, FPGS, FRAT1, FRAT2, FRG1, FRMD3, FRMD4B, FRMD6, FRS2, FRYL, FSAF1, FSCN1, FSIP1, FST, FSTL1, FTH1, FTO, FUBP1, FUBP3, FURIN,
FUT9, FUZ, FXN, FXR2, FXYD6, FYN, FYTTD1, FZD10, FZD7, FZD8, FZR1, G3BP1, G3BP2, GAA, GABARAP, GABARAPL1, GABBR1, GABBR2, GABPA, GABPB1, GABPB2, GABRA5, GABRB3, GABRG3, GAK,
GALK2, GALNS, GALNT1, GALNT10, GALNT11, GALNT13, GALNT18, GALNT2, GALT, GAN, GANAB, GANC, GAPDH, GAR1, GAREM1, GARS1, GART, GAS2L1, GAS7, GASK1A, GATAD2B, GATB, GATC, GATM, GBA2,
GBF1, GCAT, GCC1, GCC2, GCDH, GCFC2, GCGR, GCH1, GCLC, GCLM, GCN1, GCSH, GDAP2, GDF10, GDF7, GDF9, GDI1, GDI2, GDNF, GDPD5, GDPGP1, GEMIN4, GEMIN7, GEN1, GET1,
GET3, GET4, GFER, GFI1, GFI1B, GFM2, GFOD2, GFRA1, GFUS, GGA1, GGA2, GGA3, GGACT, GGCT, GGCX, GGN, GGPS1, GHITM, GHR, GID4, GID8, GIGYF2, GINS1, GINS4, GIPC1,
GIPC2, GJA3, GJB2, GJB6, GK5, GKAP1, GLB1, GLB1L, GLDC, GLE1, GLIPR1L2, GLIPR2, GLOD4, GLRA1, GLRX2, GLRX3, GLRX5, GLS, GLT8D2, GLTP, GLUL, GLYR1, GM2A, GMCL1, GMDS,
GMEB2, GMFB, GMFG, GMPPB, GNA13, GNAI1, GNAI2, GNAI3, GNAL, GNAQ, GNAS, GNB2, GNG2, GNG3, GNL1, GNL2, GNL3, GNL3L, GNPAT, GNPTAB, GNPTG, GOLGA1, GOLGA2, GOLGA3, GOLGA7B,
GOLGB1, GOLM1, GOLM2, GOLPH3, GOLPH3L, GON4L, GON7, GORASP1, GOSR1, GOSR2, GOT1, GPALPP1, GPAM, GPANK1, GPATCH2L, GPATCH3, GPBP1, GPBP1L1, GPC1, GPCPD1, GPD1L, GPHRA, GPHRB, GPKOW, GPLD1,
GPR108, GPR137, GPR137C, GPR156, GPR157, GPR161, GPR17, GPR180, GPR21, GPR27, GPR3, GPR4, GPR63, GPR85, GPRASP1, GPRC5B, GPS1, GPS2, GPSM2, GPSM3, GPX1, GPX4, GPX8, GRAMD1C, GRB14,
GRB2, GREB1L, GRHL1, GRID1, GRIK4, GRIN1, GRIN2C, GRIN3B, GRK4, GRM7, GRPEL1, GRSF1, GRWD1, GSK3A, GSKIP, GSN, GSS, GSTCD, GSTO2, GSTP1, GSTZ1, GSX1, GTF2A1, GTF2B, GTF2E1,
GTF2F1, GTF2F2, GTF2H1, GTF2H3, GTF2I, GTF2IRD1, GTF3C2, GTF3C3, GTF3C5, GTF3C6, GTPBP10, GTPBP3, GTPBP4, GUCD1, GUF1, GUK1, GUSB, GVQW3, GXYLT1, GXYLT2, GZF1, H2AC11, H2AC6, H2AZ2, H2BC4,
H3-3A, H4C1, HAAO, HACD3, HACE1, HACL1, HADHA, HADHB, HAGH, HAND2, HAPSTR1, HARBI1, HAS3, HASPIN, HAT1, HAUS2, HAUS3, HAUS5, HAUS7, HAUS8, HAX1, HBS1L, HCFC1, HCFC1R1, HCFC2,
HDAC11, HDAC2, HDAC5, HDAC6, HDAC7, HDGF, HDGFL2, HDHD2, HDHD5, HDLBP, HEATR1, HEBP1, HECTD1, HECTD2, HECTD3, HECTD4, HECW2, HELQ, HELZ, HEMK1, HERC4, HERC5, HERPUD1, HERPUD2, HES2,
HES4, HES6, HEXA, HEXD, HEXIM2, HEY1, HEY2, HFM1, HGH1, HHEX, HIBCH, HIF1A, HIF3A, HIGD1A, HIGD2B, HINT3, HIPK1, HIPK2, HIPK3, HIRA, HIRIP3, HIVEP1, HK2, HLA-DMA, HLCS,
HLF, HLTF, HMBOX1, HMBS, HMCN1, HMG20A, HMG20B, HMGB1, HMGB3, HMGCL, HMGCR, HMGN1, HMGN2, HMOX2, HMX3, HNRNPA0, HNRNPA1, HNRNPA2B1, HNRNPA3, HNRNPAB, HNRNPD, HNRNPDL, HNRNPF, HNRNPH1, HNRNPH3,
HNRNPL, HNRNPLL, HNRNPU, HNRNPUL1, HNRNPUL2, HNRNPUL2-BSCL2, HOMER1, HOMEZ, HOOK1, HOXA13, HOXA7, HOXB5, HOXD10, HOXD11, HOXD13, HOXD3, HOXD8, HP1BP3, HPF1, HPS1, HPS4, HPS5, HRAS, HRK, HS1BP3,
HS2ST1, HS3ST3A1, HSD11B1L, HSD17B1, HSD17B12, HSDL2, HSF2, HSF2BP, HSF4, HSP90AA1, HSP90AB1, HSP90B1, HSPA12A, HSPA13, HSPA14, HSPA1A, HSPA1B, HSPA1L, HSPA2, HSPA5, HSPA9, HSPB1, HSPB6, HSPD1, HSPE1,
HSPE1-MOB4, HSPG2, HSPH1, HTATSF1, HTD2, HTR1E, HTR6, HTRA2, HTRA3, HUNK, HYAL2, HYAL3, HYDIN, HYKK, HYOU1, IARS1, IBTK, ICE1, ICE2, ICMT, ID1, ID4, IDH1, IDH3A, IDH3B,
IDH3G, IDI1, IER2, IFFO1, IFI16, IFNGR2, IFRD1, IFT122, IFT140, IFT172, IFT20, IFT25, IFT27, IFT38, IFT52, IFT54, IFT56, IFT57, IFT74, IFT80, IFT88, IGBP1, IGF2, IGF2BP1, IGF2BP3,
IGFBP3, IGFBP4, IGHMBP2, IGSF1, IGSF11, IGSF9B, IHH, IK, IKZF1, IKZF3, IKZF4, IKZF5, IL11RA, IL17RA, IL17RB, IL1R1, IL20RA, IL23A, IL6ST, ILF2, ILF3, IMMP1L, IMMT, IMP4, IMPA2,
IMPACT, IMPDH2, INA, INAVA, INCA1, ING1, ING2, ING3, ING4, ING5, INIP, INKA2, INO80, INO80C, INO80E, INPP1, INPP4A, INPP4B, INPP5A, INPP5B, INPP5F, INPP5K, INPPL1, INSIG1, INSR,
INTS10, INTS12, INTS14, INTS15, INTS4, INTS6, INTS6L, INTS9, INTU, IP6K2, IPO11, IPO4, IPO5, IPO7, IPO9, IPPK, IQCC, IQCE, IQCH, IQGAP2, IQGAP3, IQSEC1, IRAK4, IRF2, IRF2BP1,
IRF2BP2, IRF8, IRF9, IRGQ, IRS1, IRS2, IRX1, IRX3, IRX4, IRX5, ISCA2, ISCU, ISG15, ISG20L2, ISLR2, ISM2, IST1, ISY1, ITGA3, ITGA5, ITGA6, ITGA7, ITGAE, ITGB1, ITGB1BP1,
ITGB3, ITGB3BP, ITM2C, ITPK1, ITPKC, ITPRIP, ITPRIPL2, ITSN1, IVD, IVNS1ABP, IWS1, IZUMO4, JADE1, JAG1, JAGN1, JAKMIP2, JARID2, JDP2, JMJD1C, JMJD4, JOSD1, JPH3, JPH4, JRK, JSRP1,
JUND, JUP, KANK1, KANK2, KANSL1, KANSL2, KANTR, KAT14, KAT2B, KAT5, KAT6A, KAT6B, KAT7, KAT8, KATNA1, KATNAL1, KATNAL2, KATNBL1, KAZN, KBTBD4, KBTBD6, KBTBD7, KBTBD8, KCMF1, KCNA2,
KCNAB2, KCNB2, KCNC1, KCNC4, KCND3, KCNH3, KCNH6, KCNH8, KCNJ11, KCNJ8, KCNK1, KCNK10, KCNK12, KCNK13, KCNK4, KCNK5, KCNMA1, KCNMB4, KCNN1, KCNN2, KCNQ1, KCNQ2, KCNQ3, KCNQ5, KCTD10,
KCTD11, KCTD15, KCTD18, KCTD2, KCTD20, KCTD21, KCTD5, KCTD7, KCTD9, KDELR2, KDF1, KDM1A, KDM2A, KDM2B, KDM3A, KDM4B, KDM4C, KDM5A, KDM5C, KDM7A, KEAP1, KHDC4, KHNYN, KHSRP, KIAA0232,
KIAA0753, KIAA0825, KIAA1143, KIAA1958, KIF14, KIF15, KIF1A, KIF1B, KIF1C, KIF20B, KIF21A, KIF22, KIF26A, KIF2A, KIF2C, KIF3B, KIF5B, KIF6, KIF7, KIFAP3, KIFC1, KIFC2, KIFC3, KIN, KIZ,
KLC1, KLC4, KLF10, KLF14, KLF15, KLF2, KLF3, KLF4, KLF7, KLHDC10, KLHDC2, KLHDC3, KLHDC4, KLHL11, KLHL12, KLHL2, KLHL20, KLHL21, KLHL23, KLHL24, KLHL26, KLHL27, KLHL28, KLHL36, KLHL42,
KLHL5, KLHL7, KLHL9, KMT2A, KMT2B, KMT2C, KMT2D, KMT5A, KMT5B, KMT5C, KNL1, KNSTRN, KNTC1, KPNA1, KPNA2, KPNA4, KPNA5, KPNB1, KPTN, KRABD2, KRABD3, KRAS, KRCC1, KREMEN2, KRIT1,
KRR1, KRT7, KRTAP6-3, KSR2, KTI12, KYAT1, KYAT3, L3MBTL2, L3MBTL4, LAD1, LAMA3, LAMA5, LAMB2, LAMC1, LAMC3, LAMP1, LAMTOR2, LAMTOR4, LAMTOR5, LAPTM4A, LARGE1, LARP4, LARP6, LARP7, LARS2,
LASP1, LATS1, LBR, LCA5, LCLAT1, LCMT1, LCN8, LCOR, LCORL, LDAH, LDHA, LDHB, LDHD, LDLRAD3, LEF1, LEMD2, LEMD3, LENG8, LEPR, LEPROTL1, LETMD1, LGALS8, LGI2, LGMN, LGR6,
LHFPL2, LHPP, LHX4, LHX6, LIAS, LIG4, LIMA1, LIMD1, LIMD2, LIN28A, LIN28B, LIN52, LIN54, LIN9, LINGO1, LINS1, LITAF, LLGL1, LLGL2, LMBR1, LMBRD2, LMCD1, LMF1, LMF2, LMLN,
LMNA, LMNB1, LMNTD2, LMO1, LMO4, LMX1A, LOC102724594, LONP1, LONP2, LONRF1, LOXL1, LOXL2, LPAR1, LPAR2, LPCAT1, LPCAT3, LPCAT4, LPGAT1, LPIN2, LPP, LPXN, LRATD2, LRCH3, LRFN4, LRIG3,
LRP11, LRP2BP, LRP5L, LRP6, LRPPRC, LRRC14, LRRC23, LRRC24, LRRC27, LRRC37B, LRRC4, LRRC40, LRRC41, LRRC42, LRRC4B, LRRC57, LRRC59, LRRC8A, LRRC8D, LRRC9, LRRFIP1, LRRFIP2, LRRN1, LSG1, LSM10,
LSM14A, LSM2, LSM4, LSM5, LSM7, LSM8, LSR, LTAP1, LTBP2, LTBP3, LTBP4, LTN1, LTV1, LUC7L2, LUC7L3, LURAP1, LURAP1L, LUZP2, LYN, LYPD6B, LYPLA1, LYRM4, LYRM7, LYRM9, LYSMD1,
LYSMD2, LYST, LZIC, LZTS3, MACF1, MACIR, MACROD1, MACROH2A1, MACROH2A2, MAD1L1, MAD2L1, MAD2L2, MADCAM1, MADD, MAEA, MAF, MAF1, MAFB, MAFF, MAFG, MAGEF1, MAGI1, MAGOH, MAGOHB, MAK16,
MALSU1, MALT1, MAML1, MAML3, MAN1A2, MANBAL, MANF, MAP1A, MAP1LC3B, MAP2K1, MAP2K4, MAP3K10, MAP3K12, MAP3K13, MAP3K14, MAP3K3, MAP3K5, MAP3K7, MAP3K8, MAP3K9, MAP4, MAP4K1, MAP4K3, MAP6D1, MAP7D1,
MAPK12, MAPK13, MAPK1IP1L, MAPK3, MAPK4, MAPK8, MAPK8IP1, MAPK8IP3, MAPK9, MAPKAPK3, MAPKAPK5, MAPRE2, MARCHF10, MARCHF11, MARCHF5, MARCHF6, MARCHF7, MARCHF8, MARCHF9, MARF1, MARK1, MARK2, MARK3, MARK4, MASP2,
MAST3, MAST4, MAT2B, MATCAP2, MATR3, MAU2, MAX, MAZ, MBD2, MBD3, MBD4, MBD5, MBD6, MBIP, MBOAT1, MBOAT2, MBP, MBTD1, MBTPS1, MCC, MCF2L, MCF2L2, MCL1, MCM10, MCM2,
MCM3AP, MCM4, MCM5, MCM6, MCM8, MCMBP, MCOLN1, MCOLN3, MCRIP2, MCTP2, MDC1, MDGA1, MDGA2, MDH1, MDH1B, MDM2, MDM4, MDN1, ME1, ME2, MEA1, MECOM, MECR, MED1, MED12L,
MED13, MED13L, MED15, MED18, MED19, MED20, MED23, MED24, MED25, MED26, MED27, MED28, MED29, MED4, MED6, MED8, MED9, MEF2A, MEF2B, MEF2D, MEGF11, MEGF9, MEIS1, MEIS3, MELTF,
MEPCE, MERTK, MESD, MET, METAP1, METRN, METTL1, METTL13, METTL14, METTL16, METTL18, METTL21A, METTL22, METTL23, METTL25, METTL25B, METTL4, METTL8, METTL9, MEX3A, MFAP2, MFAP3, MFF, MFGE8, MFHAS1,
MFN1, MFN2, MFSD11, MFSD12, MFSD2A, MGAT1, MGAT2, MGAT5B, MGME1, MGRN1, MIA3, MIB1, MIB2, MICAL3, MICALL1, MICOS10, MICOS10-NBL1, MICOS13, MICU2, MIDEAS, MIDN, MIEF1, MIER1, MIF4GD, MIMS1,
MINK1, MINPP1, MIPEP, MIS12, MIS18A, MITD1, MITF, MIX23, MKI67, MKRN1, MKRN2, MKRN3, MKS1, MLEC, MLH1, MLLT1, MLLT10, MLLT3, MLNR, MME, MMP2, MMP24, MMP25, MMRN2, MMS19,
MMS22L, MMUT, MNAT1, MND1, MNMIP1, MNT, MNX1, MOB1A, MOB3A, MOB4, MOGS, MON1A, MON1B, MON2, MORC3, MORF4L1, MORN2, MORN4, MOSPD2, MOXD1, MPC2, MPDU1, MPDZ, MPG, MPHOSPH6,
MPHOSPH8, MPI, MPLKIP, MPND, MPP2, MPPE1, MPPED1, MPPED2, MPRIP, MPST, MPV17L2, MRAS, MRE11, MRFAP1, MRFAP1L1, MRM1, MRM3, MRNIP, MROH1, MROH8, MRPL11, MRPL13, MRPL15, MRPL16, MRPL18,
MRPL19, MRPL2, MRPL20, MRPL21, MRPL24, MRPL3, MRPL30, MRPL32, MRPL35, MRPL36, MRPL37, MRPL39, MRPL4, MRPL40, MRPL43, MRPL44, MRPL46, MRPL47, MRPL49, MRPL50, MRPL51, MRPL52, MRPL53, MRPL54, MRPL55,
MRPL58, MRPL9, MRPS11, MRPS12, MRPS14, MRPS15, MRPS17, MRPS18B, MRPS18C, MRPS21, MRPS23, MRPS24, MRPS27, MRPS28, MRPS31, MRPS35, MRPS7, MRRF, MSANTD2, MSANTD3, MSH6, MSI1, MSI2, MSL1, MSL2,
MSMO1, MSRB2, MST1, MT-ATP6, MT-ATP8, MT-CO1, MT-CO2, MT-CO3, MT-ND1, MT-ND2, MT-ND3, MT-ND4, MT-ND4L, MT-ND5, MT-ND6, MTA1, MTA2, MTA3, MTARC2, MTBP, MTCH1, MTCH2, MTCP1, MTERF1, MTERF3,
MTERF4, MTF1, MTF2, MTFR2, MTG2, MTHFD1, MTHFD1L, MTHFR, MTHFS, MTHFSD, MTIF2, MTLN, MTMR10, MTMR12, MTMR14, MTMR2, MTMR4, MTMR7, MTNAP1, MTO1, MTOR, MTPAP, MTR, MTRES1, MTREX,
MTRFR, MTRR, MTSS2, MTTP, MTUS1, MTUS2, MTX1, MTX2, MUC20, MUL1, MUSK, MUTYH, MVB12A, MVD, MXD1, MXD4, MXI1, MXRA7, MYADM, MYBL1, MYBL2, MYCBP2, MYCL, MYDGF, MYEF2
